Organism: Homo sapiens
Source: Enrichr library Rare Diseases GeneRIF Gene Lists
Set type: genes associated with a disease
Resource: https://www.ncbi.nlm.nih.gov/gene/about-generif

Genes (32):
SOX1, BCL6, DMBX1, HMX1, TMEM114, PXDN, PITX3, TFAP2A, LRP6, BCOR, RAB3GAP1, CRYAA, LOC102724652, SIX3, GDF6, POMT2, CYP1B1, BMP4, PAX6, RAX, CRYBA4, NHS, SOX2, VSX2, BFSP2,
FOXE3, GJA8, OTX2, SIX6, ZEB2, CRYGC, RAB3GAP2

Set: Microphthalmia cataract
